Kinase: Ack/TNK2
Species: Homo sapiens
Database: PTMsigDB
Category: kinase substrate sites curated by PhosphoSitePlus

Substrates and sites (6):
- AR (androgen receptor): Y365; Y269; Y535
- KDM3A (lysine demethylase 3A): Y1114
- P62805: Y88
- TNK2 (tyrosine kinase non receptor 2): Y284
- WAS (WASP actin nucleation promoting factor): Y291
- WWOX (WW domain containing oxidoreductase): Y287
